Organism: Mus musculus
Source: miEAA, miRWalk GO mature

microRNAs (22):
mmu-let-7b-5p mmu-miR-124-3p mmu-miR-136-5p mmu-miR-149-5p mmu-miR-15a-5p mmu-miR-17-5p mmu-miR-181a-5p mmu-miR-190a-5p mmu-miR-19b-3p mmu-miR-1a-3p mmu-miR-223-3p mmu-miR-24-3p mmu-miR-26a-5p mmu-miR-301b-3p mmu-miR-324-3p mmu-miR-34b-5p mmu-miR-362-5p mmu-miR-425-5p mmu-miR-541-5p mmu-miR-758-3p mmu-miR-7b-5p mmu-miR-9-5p

microRNA set: GO0002027 regulation of heart rate
